microRNA set: learning
Species: Homo sapiens
Database: miEAA, miRPathDB GO Biological process mature

microRNAs (9):
hsa-miR-449a, hsa-miR-4285, hsa-miR-892b, hsa-miR-4467, hsa-miR-101-3p, hsa-miR-199a-5p, hsa-miR-144-3p, hsa-miR-29a-3p, hsa-miR-34b-5p
